# congenital anomalies of the kidney and urinary tract

Organism: Mus musculus
Source: Alliance of Genome Resources disease annotations
Evidence codes: IEA electronic annotation; TAS traceable author statement

A urinary system disease characterized by structural malformations in the kidney and/or urinary tract containing vesicoureteral reflux.

Associated genes (5):
- Bmp4 (bone morphogenetic protein 4): implicated via orthology, IEA based on BMP4 (Hsa)
- Chrna3 (cholinergic receptor, nicotinic, alpha polypeptide 3): implicated via orthology, IEA based on CHRNA3 (Hsa)
- Hspa1b (heat shock protein family A (Hsp70) member 1B): implicated via orthology, IEA based on HSPA1B (Hsa)
- Lifr (LIF receptor alpha): implicated, TAS (Lifr<tm1Imx>) PMID:28334964
- Zng1 (Zn regulated GTPase metalloprotein activator 1): implicated, TAS (Zng1<em1Skan>) PMID:31862704; TAS (Zng1<em2Skan>) PMID:31862704

Further genes annotated to more specific terms (6):
- Dstyk (dual serine/threonine and tyrosine protein kinase)
- Mmp9 (matrix metallopeptidase 9)
- Nrip1 (nuclear receptor interacting protein 1)
- Pax2 (paired box 2)
- Tbx18 (T-box18)
- Timp1 (tissue inhibitor of metalloproteinase 1)

Identifier: DOID:0080205
Synonyms: CAKUT; congenital anomalies of kidney and urinary tract; CONGENITAL ANOMALY OF KIDNEY AND URINARY TRACT; MCDK; multicystic kidney dysplasia; non-syndromic renal or urinary tract malformation
Parent terms: is a kidney disease; is a vesicoureteral reflux
Child terms with annotated genes: congenital anomalies of the kidney and urinary tract 3 (1); congenital anomalies of the kidney and urinary tract 1 (1); congenital anomalies of the kidney and urinary tract 2 (4); renal coloboma syndrome (1); ureteropelvic junction obstruction (4)
